Relations of Homo sapiens NPY4R in curated interaction databases, through Pathway Commons

NPY4R interacts with NPY (HPRD) [PMID 7493937]; PPY (HPRD) [PMID 7493937]; PYY (HPRD) [PMID 7493937]; RPS6KB2 (BioGRID) [PMID 25324306].